Organism: Homo sapiens
Source: Enrichr library CellMarker Augmented 2021
Set type: marker genes of a cell type
Resource: http://biocc.hrbmu.edu.cn/CellMarker/

Genes (91):
ACAP1, ADGRE3, ADGRG3, ALAS2, ARHGAP9, ARRB2, BTNL8, C11orf21, C16orf54, CASS4, CCR3, CD244, CD3D, CD3E, CD40LG, CD7, CD8B, CEACAM3, CEACAM4, CEBPE, CLC, CMTM2, CSF3R, CTSW, CXCR1,
CXCR2, CXorf65, DPEP2, EPB42, FAM78A, FCGR3B, FFAR2, FLT3LG, FRAT1, FUT7, GATA1, GIMAP1, GIMAP1-GIMAP5, GNLY, GP9, GRAP2, GZMM, HBM, HCG27, HDC, HSPE1P18, ICAM3, IL18RAP, JAML, KRT72,
LILRA2, LTB, LYL1, MMP25, MYO1F, NCR3, NFE2, NKG7, NLRP6, PADI4, PGLYRP1, PRAM1, PRF1, PROK2, PTGDR2, R3HDM4, RAB44, RASGRP4, RNF166, S100Z, S1PR4, SH2D1B, SLA2, TBC1D10C, TMIGD2,
TRBC1, TRBV18, TRBV19, TRBV27, TRBV29-1, TRBV5-1, TRBV7-2, TRBV7-9, TRDV2, TREML2, TSPAN16, TSPAN32, TUBB1, UBASH3A, ZAP70, ZNF683

Set: Beta cell:Undefined
